Disease: Kwashiorkor
Species: Homo sapiens
Database: DisGeNET, all sources
UMLS: C0022806
Class: Disease or Syndrome

Score below 0.1, mostly text-mined (19):
IGF1, ALB, AQP5, CAT, CSF3R, DAB2, MTOR, GH1, HIF1A, IL2, IL6, MOG, SHBG, SLC6A6, STAT3, TTR, AGO2, RPTOR, ACE2
